RECOMBINANT TRANSFORMING GROWTH FACTOR
Homo sapiens, Harmonizome dataset DGIdb Drug Targets 2026

Link: https://dgidb.org/results?searchType=drug&searchTerms=RECOMBINANT TRANSFORMING GROWTH FACTOR
Set type: drug
Association: protein-drug associations by data aggregation and curation
Measurement: association by data aggregation

Genes (22):
- SMTN (smoothelin)
- SNW1 (SNW domain containing 1)
- PAPPA (pappalysin 1)
- TBX21 (T-box transcription factor 21)
- RNASEH2A (ribonuclease H2 subunit A)
- SMAD4 (SMAD family member 4)
- SULT2A1 (sulfotransferase family 2A member 1)
- COL1A2 (collagen type I alpha 2 chain)
- RPL10 (ribosomal protein L10)
- FCGR2B (Fc gamma receptor IIb)
- NR5A1 (nuclear receptor subfamily 5 group A member 1)
- MYOD1 (myogenic differentiation 1)
- HPSE (heparanase)
- PTGES (prostaglandin E synthase)
- NTF3 (neurotrophin 3)
- F2R (coagulation factor II thrombin receptor)
- ANPEP (alanyl aminopeptidase, membrane)
- LDLR (low density lipoprotein receptor)
- PTH1R (parathyroid hormone 1 receptor)
- CDK4 (cyclin dependent kinase 4)
- BDNF (brain derived neurotrophic factor)
- FLT3 (fms related receptor tyrosine kinase 3)
